positive regulation of stem cell differentiation
Homo sapiens, Harmonizome dataset GO Biological Process Annotations 2015

Any process that activates or increases the frequency, rate or extent of stem cell differentiation. (Gene Ontology, GO_2000738)

Link: http://amigo.geneontology.org/amigo/term/GO:2000738
Set type: biological process

Genes (44):
AXIN2, BAMBI, BCL9L, BMP2, COL1A1, CRB2, CTNNB1, DAB2, EPB41L5, EZH2, FOXC1, GATA4, GATA6, GCNT2, GLIPR2, GSK3B, HOXB4, LEF1, LTBP3, NKX2-5, NOTCH1, OLFM1, RGCC, SERPINB3, SMAD2,
SMAD3, SMAD4, SNAI1, SOX5, SOX6, SOX9, SP7, TACSTD2, TBX5, TEAD3, TGFB1, TGFB1I1, TGFB2, TGFB3, TWIST1, VSIR, WWTR1, YAP1, ZNF703
